Gene list: Occipital Encephalocele
Species: Homo sapiens
Database: Harmonizome dataset DisGeNET Gene-Disease Associations
Description: A type of encephalocele (that is, a a protrusion of part of the cranial contents including brain tissue through a congenital opening in the cranium, typically covered with skin or mucous membrane) in the occipital region of the skull. Occipital encephalocele presents as a midline swelling over the occipital bone. It is usually covered with normal full-thickness scalp. (Human Phenotype Ontology, HP_0002085)
Link: https://www.disgenet.org/browser/0/1/0/C0014067
Set type: disease
Association: gene-disease associations curated from genetic association studies
Measurement: genetic association by data aggregation from genome-wide association and other genetic association studies

Genes (33):
- B3GNT1
- B9D1 (B9 domain containing 1)
- B9D2 (B9 domain containing 2)
- C2CD3 (C2 domain containing 3 centriole elongation regulator)
- CC2D2A (coiled-coil and C2 domain containing 2A)
- CEP290 (centrosomal protein 290)
- COL18A1 (collagen type XVIII alpha 1 chain)
- CSPP1 (centrosome and spindle pole associated protein 1)
- CYP26B1 (cytochrome P450 family 26 subfamily B member 1)
- DACT1 (dishevelled binding antagonist of beta catenin 1)
- DNAI3 (dynein axonemal intermediate chain 3)
- FKRP (fukutin related protein)
- FKTN (fukutin)
- GLI3 (GLI family zinc finger 3)
- GMPPB (GDP-mannose pyrophosphorylase B)
- HOXD13 (homeobox D13)
- INPP5E (inositol polyphosphate-5-phosphatase E)
- KIAA0586 (KIAA0586)
- LAMB1 (laminin subunit beta 1)
- LARGE1 (LARGE xylosyl- and glucuronyltransferase 1)
- MKS1 (MKS transition zone complex subunit 1)
- POMGNT1 (protein O-linked mannose N-acetylglucosaminyltransferase 1 (beta 1,2-))
- POMK (protein O-mannose kinase)
- POMT1 (protein O-mannosyltransferase 1)
- POMT2 (protein O-mannosyltransferase 2)
- RPGRIP1L (RPGRIP1 like)
- SMARCC1 (SWI/SNF related BAF chromatin remodeling complex subunit C1)
- TCTN1 (tectonic family member 1)
- TMEM107 (transmembrane protein 107)
- TMEM138 (transmembrane protein 138)
- TMEM231 (transmembrane protein 231)
- TMEM67 (transmembrane protein 67)
- TXNDC15 (thioredoxin domain containing 15)
